# JM1

Organism: Homo sapiens
Source: Harmonizome dataset COSMIC Cell Line Gene CNV Profiles
Set type: cell line
Association: gene-cell line associations by copy number variation of gene across cell lines
Measurement: copy number variation by microarray

disease: leukemia; lymphoma (Cell Line Ontology, CLO_0007030)

Low copy number (2):
IGHG1, DMD
